Organism: Homo sapiens
Source: ChEA3 tissue library, liver
Content: genes co-expressed with the factor in samples of this tissue

Co-expressed genes (300):
TMEM185A, GCNA, WNT8B, PABIR2, Z83313.1, SLC9A6, BCORL1, AC115617.2, PRSS50, PLD2, RP11-1365D11.1, AC079781.7, ARHGAP6, TAS2R6P, ARL15, HSFX2, GABRR2, ATP9A, CCDC60, RARRES2P1, AL590762.7, POFUT2, EGF, OTOGL, UXS1,
ZMYM3, YWHAE, PCDH15, CH17-258A22.4, PLCG1, ZSCAN12P1, SEPTIN7P7, KCTD7, ENPP7P2, RP11-83M16.4, TMEM164, HS6ST2, IGHV3-42, MADD, RP11-395L14.13, CDC42P3, TMEM108, SLC1A3, CA5AP1, DAMA-236L13.19, ARMCX6, PRDX2P3, H3P36, AC078899.1, ARMCX3,
LINC02694, ABHD4, RFX6, RP11-204C16.4, TRBV3-2, TAS2R10, NRDC, RPL23AP4, METTL22, ARID3B, CALM3, L3MBTL1, REEP1, RP11-465I4.3, RHOBTB1, ZC4H2, TP53TG3C, CAPN14, RP11-374M1.9, AMMECR1L, MSANTD3-TMEFF1, GNAS, ALG1L6P, TMA16P1, NAPB,
ENPP7P11, COL4A6, ELOBP1, H1-6, PRRT1, COL4A5, DOCK3, CTD-2651B20.2, GRIP1, DRC1, VPS8, GABRA1, KCNH5, TIA1, MTMR2, RP11-746P2.3, WASF3, HMGB1P9, OR2L1P, WASF4P, NTMT2, UBE2Q2, NAP1L4P3, WDR1, STK26,
WDR6, GPC3, MOSPD1, ZNF204P, RP11-324H7.1, C16orf96, TRBV25-1, RP1-203P18.1, SOST, RPL23AP7, TMSB4XP2, DDX11L2, DNAH10OS, BEX3, OR13C5, ST8SIA2, GGA3, PARP4P1, CFAP45, YWHAZP4, TRBV7-3, RAB33A, MINK1, TSPAN18, MSTO2P,
HSDL1, ERC2, RP11-100G15.7, RP11-756P10.3, ROPN1L, AC016700.6, HNRNPA3P3, PLCD4, TSPAN16, LY6G6D, PRSS46P, GANAB, GTF2A1L, AGGF1P3, UBE2J1, FAM30B, RP11-556O9.3, GPX1P2, PACSIN2, AC097711.1, S100A13, RAB9B, SPINT1, ZNF211, VCL,
FNDC11, OSBPL2, RP1-152L7.9, CIDECP1, PGBD4P1, PARP4P3, PRPSAP2, RP11-690C23.5, RP11-19N8.2, RP11-428P16.2, SIGLEC27P, RP11-349N19.2, CASP5, FLRT3, AC112497.1, GP5, F11R, PDCL3P4, ZFHX2, LAMA1, RP11-841C19.1, RP11-466G12.3, GAS2L1P2, CYCSP10, PCYT1B,
STX1A, RPRM, STXBP2, DNAH12, CPNE4, HNRNPA1P27, KIAA0513, DRC2, HMGN1P20, C20orf96, MAGED1, FNBP1L, PLEKHH1, OTUD5, OR14L1, PARM1, RP11-4M23.4, DUSP13B, OCRL, ACER2, SLC25A36, LEPROT, AF146191.1, AFP, SMARCA1,
INKA2, EBF4, AC006116.27, BUD13P1, MS4A18, RP11-569G9.7, PTGES3L-AARSD1, VSTM5, NCK2, MEX3A, RPL21P120, RP4-730K3.3, TRBV28, UBQLN4, LHFPL2, PKDCC, BATF3, VTI1BP3, TECPR2, CAPN11, OFD1, MFGE8, HSPA5, MARCHF6, LTA,
GNB3, SLC7A6, RP11-599J14.2, TBC1D3K, RP11-578C11.2, PELI2, MEIS3P1, HMGB1P1, ZNF354A, SPINK1, OR4N2, ZDHHC9, TBC1D29P, RPL39P3, RP11-421K23.1, EPS15L1, CTNS, NAP1L1P3, AL109927.1, ZNF449, RIT1, OXTR, METTL24, AC092569.2, MYO3A,
IGSF3, RP11-144O23.8, MMD, ZGLP1, ACIN1, PTGES3L, IFRD1, PDIA4, PLXNA3, LGALSL, RP11-39C10.1, HPSE, SERPINI1, RSPH14, MYRFL, ESRP1, CASK, RAB5B, RP11-578F21.9, FXYD7, AK4, SYTL5, HDGFP1, PANX3, GNAQP1,
CTC-359D24.3, LY6G5C, SHLD1, UBE3B, RP11-334L9.1, CXCL17, LLGL1, VANGL2, FOXJ3, OTX2, RP5-874C20.6, CRELD1, TBC1D25, ANO2, RP11-1217F2.9, YWHAZP3, RP11-550F7.1, PLEKHA8P1, GABRA4, RAB3C, SPPL3, MAGED4B, PDIA6, ATL1, ZNF542P

Transcription factor: HSFX1 (heat shock transcription factor family, X-linked 1)
